Organism: Homo sapiens
Source: HGNC gene groups

Members (24):
PRAMEF6, PRAMEF1, PRAMEF14, PRAMEF25, PRAMEF13, PRAMEF2, PRAMEF8, PRAME, PRAMEF20, PRAMEF12, PRAMEF9, PRAMEF17, PRAMEF11, PRAMEF10, PRAMEF22, PRAMEF7, PRAMENP, PRAMEF18, PRAMEF19, PRAMEF15, PRAMEF26, PRAMEF5, PRAMEF4, PRAMEF27

Gene group: PRAME family (PRAMEF)
References: PMID:21347312.
Identifier: HGNC group 686
